GOBP_REGULATION_OF_LIPID_BIOSYNTHETIC_PROCESS
Homo sapiens, MSigDB 2026.2.Hs, GO biological process

regulation of lipid biosynthetic process

Exact source: GO:0046890

Members (199):
ABCA2, ABCA3, ABCD1, ABCD2, ABCG1, ABCG4, ABHD6, ACADL, ACADVL, ACSL3, ADM, AKR1C3, AKT1, ANGPTL4, APOA4, APOA5, APOC1, APOC2, APOC3, APOE, AQP8, ASAH1, ASXL3, AVIL, AVP,
AVPR1A, BGLAP, BMP2, BMP5, BMP6, BRCA1, C3, CAPN2, CARTPT, CD74, CEACAM1, CES1, CGA, CHLSN, CHP1, CLCN2, CNEP1R1, COP1, CREB1, CREBL2, CTDNEP1, CYP7A1, DAB2, DCAF5, DGAT2,
DGKH, DGKQ, DKK3, DKKL1, EDN1, EDN2, EGR1, EIF6, ELOVL5, ENPP7, ERLIN1, ERLIN2, FABP3, FABP5, FAM120A, FAM120A2P, FANCD2OS, FBXW7, FGF1, FGF19, FGFR4, FSHB, GFI1, GGCX, GIP,
GLTP, GNAI1, GPER1, GPIHBP1, GPLD1, GPR146, GPRC6A, H6PD, HSD17B13, HTR2A, HTR2B, HTR2C, IFNG, IGFBP7, IL1B, INS, INSIG1, KAT2B, KAT5, KIF12, KLHL25, KPNB1, LDLR, LPCAT3, LPGAT1,
LPIN1, MAPK1, MARCHF6, MBTPS1, MBTPS2, MC2R, MFSD2A, MID1IP1, MIR1-1, MIR132, MIR182, MIR185, MIR204, MIR206, MIR29B1, MIR30C1, MIR33A, MIR342, MIR548P, MIR766, MIR9-1, MIR96, MIR98, MLST8, MLXIPL,
MTOR, NFKB1, NME1, NR0B1, NR1D1, NR1H2, NR1H3, NR1H4, NR5A1, NR5A2, ORMDL1, ORMDL2, ORMDL3, PAQR3, PAQR4, PCK1, PDGFA, PDGFB, PDK4, PIBF1, PITPNM1, PITPNM2, PLA2G3, PLA2G6, PLAA,
PLCH2, PLIN5, POMC, POR, PPARA, PRKAA1, PRKACA, PRKCD, PRMT3, PROX1, PTGS2, QKI, RAB38, RDH10, REST, RPTOR, SAMD8, SCAP, SCARB1, SCP2, SEC14L2, SGMS1, SIK1, SIRT1, SIRT2,
SIRT3, SIRT4, SLC27A1, SLC45A3, SNAI1, SNAI2, SORBS1, SPHK1, SPHK2, SREBF1, SREBF2, SRSF1, STAR, STARD4, THRSP, TMX1, TNF, TRIB3, TSPO, UBR4, WDTC1, WNT4, XBP1, ZBTB20
